Mature oligodendrocyte, Cerebellum, Medulloblastoma
Mus musculus, CellMarker 2.0

Papers: Single-cell Transcriptomics in Medulloblastoma Reveals Tumor-Initiating Progenitors and Oncogenic Cascades during Tumorigenesis and Relapse. Cancer cell 2019 (PMID 31474569)
Tissue: Cerebellum
Condition: Medulloblastoma

Marker genes (2):
- Mtag2 (metastasis associated gene 2): reported as MAG; experiment (PMID 31474569)
- Mog (myelin oligodendrocyte glycoprotein): experiment (PMID 31474569)
